epithelial cell
Caenorhabditis elegans, WormBase anatomy annotations

cell of epithelium, the layer of cells that cover the external surface of an organism as well as forming an inner lining between the tissues and organs of that organism and the external environment. In C. elegans epithelial cells include epithelium of the alimentary tract, intestinal cells, hypodermis, interfacial cells and somatic gonad cells.

Identifier: WBbt:0003672
Parent terms: is a Cell; part of epithelial system
Child terms with annotated genes: interfacial epithelial cell (5585); rectal valve cell (244); vulval cell (829); hypodermal cell (2946); pharyngeal-intestinal valve cell (160); uterine epithelial cell (1697)
Further genes annotated only to more specific terms: 7594

Genes expressed here (32):
- aak-2 (5'-AMP-activated protein kinase catalytic subunit alpha-2): WBPaper00044832
- ajm-1 (Apical junction molecule;Apical junction molecule ajm-1): WBPaper00004961; WBPaper00031697
- che-14 (SSD domain-containing protein): WBPaper00031556
- clh-3 (Chloride channel protein;Chloride channel protein clh-3): partial, WBPaper00004423
- crml-1 (CARMIL pleckstrin homology domain-containing protein): WBPaper00038444
- D2096.6 (DUF5346 domain-containing protein): WBPaper00042274
- dlg-1 (Disks large homolog 1): WBPaper00004765; WBPaper00031556; WBPaper00031697
- dop-1 (Dopamine receptor 1): WBPaper00049635
- erm-1 (Moesin/ezrin/radixin homolog 1): WBPaper00024233; WBPaper00059887
- F21D5.9 (C2H2-type domain-containing protein): WBPaper00024440
- frk-1 (Fer-related kinase 1): WBPaper00026609
- grld-1 (RRM domain-containing protein): WBPaper00037743
- hst-3.2 (Sulfotransferase domain-containing protein): WBPaper00041895
- kpc-1 (Furin-like protease kpc-1): WBPaper00044031
- lgl-1 (Lethal giant larvae homologue 2 domain-containing protein): WBPaper00037740
- lin-17 (Frizzled-4): WBPaper00041941
- magi-1 (Guanylate kinase;Membrane-associated guanylate kinase, WW and PDZ domain-containing protein 2;PDZ domain-containing protein): WBPaper00041536
- mtm-9 (Myotubularin-related protein 9): WBPaper00037794
- nfm-1 (FERM domain-containing protein): WBPaper00024233
- pac-1 (GTPase-activating protein pac-1;PH domain-containing protein;Rho-GAP domain-containing protein): WBPaper00053041
- par-6 (Partitioning defective protein 6): partial, WBPaper00029128
- pax-1 (Paired box protein 1 homolog): WBPaper00028549
- pnp-1 (Purine nucleoside phosphorylase): WBPaper00061319
- ptr-4 (SSD domain-containing protein): WBPaper00062109 | partial, WBPaper00062109
- rsu-1 (Ras suppressor protein 1): uncertain, WBPaper00049718
- sma-1 (Spectrin beta chain): WBPaper00040002
- smf-3 (NRAMP-like transporter smf-3): WBPaper00035236
- unc-11 (Phosphatidylinositol-binding clathrin assembly protein unc-11): WBPaper00048469; WBPaper00061367
- unc-34 (VASP tetramerization domain-containing protein;VASP_tetra domain-containing protein;WH1 domain-containing protein): WBPaper00036239; WBPaper00031082
- unc-71 (Disintegrin and metalloproteinase domain-containing protein unc-71): partial, WBPaper00002626
- vab-9 (Transmembrane protein 47): WBPaper00005969
- yap-1 (Yes-associated protein homolog 1): WBPaper00041976

Genes expressed here: WBPaper00048469 (17):
- ben-1 (Tubulin beta chain)
- ehs-1 (Eps15 (endocytosis protein) Homologous Sequence)
- maco-1 (Macoilin)
- nsf-1 (Vesicle-fusing ATPase)
- ric-19 (Resistance to inhibitors of cholinesterase protein 19)
- ric-4 (Synaptosomal-associated protein)
- shn-1 (Protein shank)
- snb-1 (Synaptobrevin-1)
- snn-1 (ATP-grasp domain-containing protein)
- snt-1 (C2 domain-containing protein;Synaptotagmin-1)
- syd-2 (Liprin-alpha)
- tbb-1 (Tubulin beta chain)
- tbb-4 (Tubulin beta-4 chain)
- unc-104 (Kinesin-like protein unc-104)
- unc-108 (Ras-related protein Rab-2)
- unc-57 (Endophilin-A homolog)
- unc-64 (Syntaxin-1A homolog)
